Compound: AL 34662
Species: Homo sapiens
Database: Probes & Drugs

Targets (7):
- ADRA2A (adrenoceptor alpha 2A): cellular pActivity 5.7
- ADRA2B (adrenoceptor alpha 2B): cellular pActivity 5.33
- ADRA2C (adrenoceptor alpha 2C): cellular pActivity 5.25
- HTR1A (5-hydroxytryptamine receptor 1A): cellular pActivity 5.54
- HTR2A (5-hydroxytryptamine receptor 2A): biochemical pActivity 8.68; cellular pActivity 6.98
- HTR2B (5-hydroxytryptamine receptor 2B): biochemical pActivity 7.07; cellular pActivity 7.46
- HTR2C (5-hydroxytryptamine receptor 2C): cellular pActivity 7.47
